Disease: autosomal recessive limb-girdle muscular dystrophy type 2J
Species: Rattus norvegicus
Database: Rat Genome Database disease ontology annotations
Description: An autosomal recessive limb-girdle muscular dystrophy that has material basis in homozygous mutation in the titin gene (TTN).
Identifier: DOID:0110283
Synonyms: LGMD2J; LGMDR10; muscular dystrophy, limb-girdle, autosomal recessive 10; muscular dystrophy, limb-girdle, type 2J
Parent terms: is a autosomal recessive limb-girdle muscular dystrophy
Evidence codes: ISO sequence orthology; ISS sequence or structural similarity

Genes annotated directly (7):
- Axin2 (axin 2): ISO from ClinVar PMID:25741868
- Dsc2 (desmocollin 2): ISO from ClinVar PMID:18678517
- Dsp (desmoplakin): ISO from ClinVar PMID:24033266
- Flna (filamin A): ISO from ClinVar PMID:25326637
- Ndufa9 (NADH:ubiquinone oxidoreductase subunit A9): ISO from ClinVar PMID:25326637
- Srpk3 (SRSF protein kinase 3): ISO from ClinVar PMID:25741868
- Ttn (titin): ISO from CTD; ISO from OMIM; ISO from ClinVar PMID:10462489; 1 more
